Organism: Mus musculus
Source: miEAA, miRWalk Pathways mature

microRNAs (4):
- mmu-miR-92a-3p
- mmu-miR-203-3p
- mmu-miR-16-5p
- mmu-miR-149-5p

microRNA set: P04392 P53 pathway feedback loops 1
